Organism: Homo sapiens
Source: Probes & Drugs

Targets (4):
- MC3R (melanocortin 3 receptor): cellular pActivity 8.84
- MC4R (melanocortin 4 receptor): biochemical pActivity 9.8; cellular pActivity 9.26
- MC5R (melanocortin 5 receptor): cellular pActivity 9.08
- MC1R (melanocortin 1 receptor): cellular pActivity 9.68

Compound: Ac-YRMEHdFRWG-NH2
